Organism: Homo sapiens
Source: Harmonizome dataset HPO Gene-Disease Associations
Set type: phenotype
Association: gene-phenotype associations by mapping disease genes to disease phenotypes
Measurement: association by data aggregation

Genes (3):
FH, SDHB, HMGA2

Gene set: uterine leiomyoma
A benign tumor derived from smooth muscle tissue, also known as a fibroid tumor. They rarely occur outside of the UTERUS and the GASTROINTESTINAL TRACT but can occur in the SKIN and SUBCUTANEOUS TISSUE, probably arising from the smooth muscle of small blood vessels in these tissues.. A benign smooth muscle neoplasm arising from the body of the uterus. It is characterized by the presence of spindle cells with cigar-shaped nuclei, interlacing fascicles, and a whorled pattern.|An uncommon benign neoplasm arising from the bone. It is characterized by the presence of spindle-shaped or stellate chondrocytes, a lobulated growth pattern, myxoid stroma formation, and sometimes multinucleated giant cells. It has been associated with chromosomal rearrangement of 6q13 and 6q25 bands. The most common clinical symptom is mild, localized pain. (Experimental Factor Ontology, EFO_0000731)
Link: http://compbio.charite.de/hpoweb/showterm?id=HP:0000131
